# Limbic encephalitis

Organism: Homo sapiens
Source: Enrichr library Rare Diseases AutoRIF ARCHS4 Predictions
Set type: genes associated with a disease
Resource: https://amp.pharm.mssm.edu/geneshot/

Genes (200):
ABCA2, ABR, ACAP3, ADAM11, ADGRB2, ADORA1, AGAP2, AGAP3, AIFM3, APBA1, APBB1, APLP1, ARHGEF10L, ARHGEF25, ARL8A, ASPNAT, ATP1A3, ATP1B2, ATP2B2, ATP2B3, ATP6V0A1, B3GAT1, BAALC, BRSK1, BSN,
CA11, CABP1, CACNG7, CADM3, CADM4, CALM1, CALM3, CAMK2A, CAMK2B, CAMKK2, CARNS1, CASKIN1, CDK5R2, CELF3, CEND1, CHN1, CHRM1, CLIP2, CLIP3, CLSTN3, CPLX1, CPLX2, CTIF, DCTN1, DIRAS1,
DIRAS2, DLG4, DLGAP1, DNAJB2, DNAJC6, DNM1, DOCK3, ENO2, EPB41L1, EPB41L3, FAIM2, FAM131B, FAM163B, FAM168A, FBXL16, GABBR1, GABRD, GALNT17, GAS7, GDI1, GNAO1, GPRC5B, GRIN1, HCN2, HPCAL4,
IDS, IGSF8, ITPK1, JPH3, KCNA2, KCNC1, KCNH3, KCNJ10, KCNJ4, KCNJ9, KCNQ2, KCNT1, KIAA0513, KIF1A, KIF1B, KIF3C, KIF5A, KNDC1, LGI3, LMTK1, LMTK3, LRRC4B, LYNX1, MAP1A, MAP1LC3A,
MAP3K10, MAPK8IP1, MAPK8IP2, MAPRE3, MAPT, MBP, MTSS2, MTURN, NAPB, NCDN, NCS1, NDFIP1, NDRG2, NDRG4, NFASC, NGEF, NPTXR, NRGN, NRXN2, NYAP1, OLFM1, OLFM2, PACSIN1, PAQR6, PDZD4,
PHF24, PHYHIP, PIP5K1C, PLEKHB1, PLEKHM2, PNMA8B, PPFIA3, PPP2R2C, PPP2R5B, PPP3R1, PRKAR1B, PSD, PTGDS, RAB3A, RAB6B, RALGDS, RAP1GAP, RAPGEF4, RIMS3, RP5-1187M17.10, RPH3A, RUNDC3A, SCAMP5, SCN1B, SEPTIN3,
SEPTIN4, SEPTIN5, SIRPA, SLC12A5, SLC17A7, SLC1A2, SLC22A17, SLC25A23, SLC6A1, SLC6A17, SLC6A7, SLC8A2, SNAP25, SNAP91, SNCB, SNN, SNPH, SPTAN1, SPTBN4, SRCIN1, STMN3, STX1B, STXBP1, SULT4A1, SV2A,
SV2B, SYN1, SYN2, SYNGR1, SYP, SYT1, SYT11, TEF, THRA, TMEM151A, TMEM151B, TMEM235, TMEM59L, TMOD2, TOLLIP, TP53INP2, TPPP, TUBB4A, UNC13A, UNC5A, VAMP2, VSNL1, WBP2, YWHAG, YWHAH
